# Fanconi anemia complementation group C

Organism: Danio rerio
Source: Alliance of Genome Resources disease annotations
Evidence codes: IEA electronic annotation

A Fanconi anemia that has material basis in homozygous or compound heterozygous mutation in the FANCC gene on chromosome 9q22.

Associated genes (1):
- fancc (FA complementation group C): implicated via orthology, IEA based on FANCC (Hsa), Fancc (Mmu)

Identifier: DOID:0111087
Synonyms: FA3; FAC; FACC; FANCC; FANCONI ANEMIA, GROUP C; FANCONI PANCYTOPENIA, TYPE 3
Parent terms: is a autosomal recessive disease; is a Fanconi anemia
